Organism: Homo sapiens
Source: Enrichr library Elsevier Pathway Collection
Set type: genes taking part in a curated pathway
Resource: http://www.transgene.ru/disease-pathways/

Genes (9):
- ADGRV1 (adhesion G protein-coupled receptor V1)
- CDH23 (cadherin related 23)
- CLRN1 (clarin 1)
- MYO7A (myosin VIIA)
- PCDH15 (protocadherin related 15)
- USH1C (USH1 protein network component harmonin)
- USH1G (USH1 protein network component sans)
- USH2A (usherin)
- WHRN (whirlin)

Gene list: Genes with Mutations Associated with Usher Syndrome and Retinitis Pigmentosa
